nuclear export
Homo sapiens, Harmonizome dataset GO Biological Process Annotations 2015

The directed movement of substances out of the nucleus. (Gene Ontology, GO_0051168)

Link: http://amigo.geneontology.org/amigo/term/GO:0051168
Set type: biological process

Genes (108):
- AGFG1 (ArfGAP with FG repeats 1)
- AHCYL1 (adenosylhomocysteinase like 1)
- AKAP13 (A-kinase anchoring protein 13)
- ALKBH5 (alkB homolog 5, RNA demethylase)
- ALYREF (Aly/REF export factor)
- ATXN1 (ataxin 1)
- BUD13 (BUD13 spliceosome associated protein)
- CALR (calreticulin)
- CCHCR1 (coiled-coil alpha-helical rod protein 1)
- CDC40 (cell division cycle 40)
- CHP1 (calcineurin like EF-hand protein 1)
- CHTOP (chromatin target of PRMT1)
- CPSF1 (cleavage and polyadenylation specific factor 1)
- CPSF2 (cleavage and polyadenylation specific factor 2)
- CPSF3 (cleavage and polyadenylation specific factor 3)
- CSE1L (chromosome segregation 1 like)
- DDX19B (DEAD-box helicase 19B)
- DDX25 (DEAD-box helicase 25)
- DDX39A (DExD-box helicase 39A)
- DDX39B (DExD-box helicase 39B)
- DHX38 (DEAH-box helicase 38)
- DUSP16 (dual specificity phosphatase 16)
- EGR2 (early growth response 2)
- EIF4E (eukaryotic translation initiation factor 4E)
- EIF5A (eukaryotic translation initiation factor 5A)
- EIF6 (eukaryotic translation initiation factor 6)
- ENY2 (ENY2 transcription and export complex 2 subunit)
- FYTTD1 (forty-two-three domain containing 1)
- GLE1 (GLE1 RNA export mediator)
- GSK3B (glycogen synthase kinase 3 beta)
- HHEX (hematopoietically expressed homeobox)
- HNRNPA1 (heterogeneous nuclear ribonucleoprotein A1)
- HSPA9 (heat shock protein family A (Hsp70) member 9)
- LSG1 (large 60S subunit nuclear export GTPase 1)
- LZTS2 (leucine zipper tumor suppressor 2)
- MAGOH (mago homolog, exon junction complex subunit)
- MALT1 (MALT1 paracaspase)
- NCBP1 (nuclear cap binding protein subunit 1)
- NCBP2 (nuclear cap binding protein subunit 2)
- NEMF (nuclear export mediator factor)
- NMD3 (NMD3 ribosome export adaptor)
- NOL6 (nucleolar protein 6)
- NUP107 (nucleoporin 107)
- NUP133 (nucleoporin 133)
- NUP155 (nucleoporin 155)
- NUP160 (nucleoporin 160)
- NUP214 (nucleoporin 214)
- NUP42 (nucleoporin 42)
- NUP93 (nucleoporin 93)
- NUTF2 (nuclear transport factor 2)
- NXF1 (nuclear RNA export factor 1)
- NXF3 (nuclear RNA export factor 3)
- NXF5 (nuclear RNA export factor 5)
- NXT1 (nuclear transport factor 2 like export factor 1)
- PABPN1 (poly(A) binding protein nuclear 1)
- PHAX (phosphorylated adaptor for RNA export)
- PKD1 (polycystin 1, transient receptor potential channel interacting)
- POLDIP3 (DNA polymerase delta interacting protein 3)
- POLR2D (RNA polymerase II subunit D)
- RAE1 (ribonucleic acid export 1)
- RAN (RAN, member RAS oncogene family)
- RBM8A (RNA binding motif protein 8A)
- RITA1 (RBPJ interacting and tubulin associated 1)
- RNPS1 (RNA binding protein with serine rich domain 1)
- RPS15 (ribosomal protein S15)
- RPSA (ribosomal protein SA)
- SARNP (SAP domain containing ribonucleoprotein)
- SDAD1 (SDA1 domain containing 1)
- SLBP (stem-loop histone mRNA binding protein)
- SMG1 (SMG1 nonsense mediated mRNA decay associated PI3K related kinase)
- SMG5 (SMG5 nonsense mediated mRNA decay factor)
- SMG6 (SMG6 nonsense mediated mRNA decay factor)
- SMG7 (SMG7 nonsense mediated mRNA decay factor)
- SMURF1 (SMAD specific E3 ubiquitin protein ligase 1)
- SRRM1 (serine and arginine repetitive matrix 1)
- SRSF1 (serine and arginine rich splicing factor 1)
- SRSF10 (serine and arginine rich splicing factor 10)
- SRSF11 (serine and arginine rich splicing factor 11)
- SRSF2 (serine and arginine rich splicing factor 2)
- SRSF3 (serine and arginine rich splicing factor 3)
- SRSF4 (serine and arginine rich splicing factor 4)
- SRSF5 (serine and arginine rich splicing factor 5)
- SRSF6 (serine and arginine rich splicing factor 6)
- SRSF7 (serine and arginine rich splicing factor 7)
- SRSF9 (serine and arginine rich splicing factor 9)
- STRADA (STE20 related adaptor alpha)
- STRADB (STE20 related adaptor beta)
- STYX (serine/threonine/tyrosine interacting protein)
- TGFB1 (transforming growth factor beta 1)
- THOC1 (THO complex subunit 1)
- THOC2 (THO complex subunit 2)
- THOC3 (THO complex subunit 3)
- THOC5 (THO complex subunit 5)
- THOC6 (THO complex subunit 6)
- THOC7 (THO complex subunit 7)
- TPR (translocated promoter region, nuclear basket protein)
- TSC1 (TSC complex subunit 1)
- U2AF2 (U2 small nuclear RNA auxiliary factor 2)
- UPF1 (UPF1 RNA helicase and ATPase)
- UPF2 (UPF2 regulator of nonsense mediated mRNA decay)
- UPF3B (UPF3B regulator of nonsense mediated mRNA decay)
- XPO1 (exportin 1)
- XPO5 (exportin 5)
- XPO6 (exportin 6)
- XPO7 (exportin 7)
- XPOT (exportin for tRNA)
- ZC3H11A (zinc finger CCCH-type containing 11A)
- ZC3H3 (zinc finger CCCH-type containing 3)
